GAK (cyclin G associated kinase)
Homo sapiens, KEA3, STRING.bind library

Content: physical partners from STRING

Interacting proteins (486):
A1BG-AS1, AAK1, ABTB1, ACTR2, ACTR3, ADAP1, ADAP2, ADRB2, AGFG1, AGTR1, AMPH, ANK1, ANK2, ANK3, ANKAR, ANKDD1A, ANKDD1B, ANKEF1, ANKFY1, ANKHD1, ANKLE1, ANKMY2, ANKRA2, ANKRD1, ANKRD10,
ANKRD16, ANKRD17, ANKRD18A, ANKRD18B, ANKRD2, ANKRD20A1, ANKRD20A2P, ANKRD20A3P, ANKRD20A4P, ANKRD22, ANKRD23, ANKRD24, ANKRD26, ANKRD27, ANKRD28, ANKRD29, ANKRD30A, ANKRD30B, ANKRD30BL, ANKRD35, ANKRD36, ANKRD36B, ANKRD36C, ANKRD37, ANKRD39,
ANKRD42, ANKRD44, ANKRD45, ANKRD46, ANKRD49, ANKRD50, ANKRD52, ANKRD53, ANKRD54, ANKRD55, ANKRD6, ANKRD60, ANKRD61, ANKRD62, ANKRD63, ANKRD65, ANKRD66, ANKRD7, ANKRD9, ANKS1A, ANKS1B, ANKS3, ANKS4B, ANKS6, AP1B1,
AP1G1, AP1G2, AP1M1, AP1M2, AP1S1, AP1S2, AP1S3, AP2A1, AP2A2, AP2B1, AP2M1, AP2S1, AP3B1, AP3B2, AP3D1, AP3S1, AP3S2, AP4B1, AP4E1, AP4S1, APOB, AR, ARF1, ARF3, ARF4,
ARF5, ARF6, ARL1, ARL10, ARL11, ARL13B, ARL14, ARL15, ARL16, ARL17A, ARL17B, ARL3, ARL4A, ARL4C, ARL4D, ARL5A, ARL5B, ARL5C, ARL6, ARL8A, ARL8B, ARL9, ARPC1A, ARPC2, ARPC3,
ARPC4, ARPC5, ARRB1, ARRB2, ASB1, ASB10, ASB11, ASB12, ASB13, ASB14, ASB15, ASB16, ASB18, ASB2, ASB3, ASB4, ASB5, ASB6, ASB7, ASB8, ASB9, ASZ1, ATR, AVP, AVPR2,
BARD1, BCL3, BIN1, BIN2, BIN3, BOLA2, BOLA2B, CASKIN1, CASKIN2, CBL, CCDC144A, CCNG2, CD3D, CD3G, CD4, CDC42, CDKN2A, CDKN2B, CDKN2C, CDKN2D, CFTR, CHRM2, CLHC1, CLTA, CLTB,
CLTC, CLTCL1, COPB1, CPLANE2, CREBBP, CTTN, CTTNBP2, DAB2, DIRAS1, DIRAS2, DIRAS3, DNAJC27, DNM1, DNM1L, DNM2, DNM3, DVL2, EGF, EGFR, ENTHD1, EPN1, EPN2, EPN3, EPS15, EPS15L1,
ERAS, ESPN, ESPNL, FANK1, FAU, FEM1A, FEM1B, FEM1C, FNBP1, FNBP1L, FRMPD2, FZD4, GABPB1, GABPB2, GAPVD1, GAS7, GBA2, GEM, GPN2, GRTP1, HACE1, HGS, HIP1, HIP1R, HRAS,
HSPA12A, HSPA12B, HSPA13, HSPA14, HSPA1A, HSPA1B, HSPA1L, HSPA2, HSPA4, HSPA4L, HSPA5, HSPA6, HSPA8, HSPA9, HSPH1, HYOU1, IGF2R, IL7R, ILK, INPP5B, INPP5D, INPP5E, INPP5J, INPP5K, INPPL1,
INVS, ISG15, ITSN1, ITSN2, KANK1, KANK2, KANK3, KANK4, KIAA0319, KIDINS220, KRAS, LDLR, LDLRAP1, LONRF2, LRP2, LRP8, LRRK1, LRRK2, M6PR, MFN1, MFN2, MIB1, MIB2, MPHOSPH8, MRAS,
MTOR, MTPN, MX1, MX2, NECAP1, NECAP2, NEDD8, NEDD8-MDP1, NFKB1, NFKB2, NFKBIA, NFKBIB, NFKBID, NFKBIE, NFKBIZ, NKPD1, NRARP, NRAS, NUDT12, OASL, OCRL, OPA1, PACSIN1, PACSIN2, PACSIN3,
PI4K2A, PI4K2B, PI4KA, PI4KB, PICALM, PIDD1, PIK3C2A, PIK3C2B, PIK3C2G, PIK3C3, PIK3CA, PIK3CB, PIK3CD, PIK3CG, PIKFYVE, PPP1R12A, PPP1R12B, PPP1R12C, PPP1R16A, PPP1R16B, PPP1R27, PRKDC, PSMD10, PTEN, RAB11A,
RAB11B, RAB12, RAB14, RAB25, RAB2A, RAB2B, RAB39A, RAB39B, RAB42, RAB4A, RAB4B, RAB5A, RAB5B, RAB5C, RABGEF1, RABL2A, RABL2B, RAC1, RAC2, RAC3, RAD23A, RAD23B, RAI14, RALA, RALB,
RAP1A, RAP1B, RAP2A, RAP2B, RAP2C, RASD1, RASD2, RASL10A, RASL10B, RASL11A, RASL11B, RASL12, RBM28, REM1, REM2, REPS1, REPS2, RERG, RERGL, RFXANK, RHEB, RHEBL1, RHOA, RHOB, RHOBTB1,
RHOBTB2, RHOBTB3, RHOC, RHOD, RHOF, RHOG, RHOH, RHOJ, RHOQ, RHOT1, RHOT2, RHOU, RHOV, RIPK4, RIT1, RIT2, RNASEL, RND1, RND2, RND3, RPS27A, RRAD, RRAS, RRAS2, SCARB2,
SGIP1, SH2D1A, SH2D1B, SH3GL1, SH3GL2, SH3GL3, SH3KBP1, SH3PXD2A, SH3PXD2B, SHANK1, SHANK2, SLC18A3, SLC2A10, SLC2A12, SLC2A13, SLC2A6, SLC2A8, SLC9C2, SLF1, SMAP1, SMAP2, SMG1, SNAP91, SNCAIP, SNX18,
SNX9, STAM, STAM2, STON1, STON2, SYNJ1, SYNJ2, SYNRG, SYT1, SYT11, SYT2, SYT4, SYT8, SYT9, TACR1, TANC1, TANC2, TBC1D2, TBC1D2B, TBC1D30, TBC1D5, TBC1D8B, TF, TFRC, TGOLN2,
TNKS, TNKS2, TONSL, TPD52, TPD52L1, TRIM23, TRIP10, TRPA1, TRRAP, UACA, UBA52, UBB, UBBP4, UBC, UBD, UBL4A, UBL4B, UBL7, UBQLN1, UBQLN2, UBQLN3, UBQLN4, UBQLNL, USH1G, USP6,
VAMP2, VAMP3, VAMP4, VAMP7, VAMP8, WAS, WASL, WNT5A, ZFAND4, ZFYVE1, ZFYVE19
